Organism: Homo sapiens
Source: Enrichr library DisGeNET
Set type: genes associated with a disease
Resource: https://www.disgenet.org

Genes (66):
SOCS3, PRKCD, PHGDH, ABCB1, CDH1, CXCL14, NME1, SFRP2, KLK3, NDC80, DKK3, TRIM23, PPP1R8, KRAS, WIF1, STAT3, PIK3CA, TMEM54, NBR1, MUC1, TMCC1, EGFR, CIP2A, CTNNB1, BRAF,
VIL1, FN1, NAA10, SFRP5, CDKN3, DAPK1, MTOR, CHFR, IL12RB2, HDGF, APC, PGR, STK11, IL6, SLC22A3, HIF1A, PTGS2, SDC1, IL12RB1, BCL2, HLTF, PTGS1, SFRP1, MIR363, TP53,
CSN2, PDIA3, MTDH, F3, SOX17, TIMP3, KCNH6, CACUL1, EGF, CDKN2A, SFRP4, ERBB2, MT-CO2, RASSF1, PTEN, MUC16

Set: Cervical Adenocarcinoma
